Organism: Caenorhabditis elegans
Source: WormCat

Genes (9):
- prx-14 (Peroxisomal membrane protein PEX14)
- prx-12 (Peroxisome assembly protein 12)
- prx-6 (Peroxisomal ATPase PEX1)
- prx-19 (Putative peroxisomal biogenesis factor 19)
- C32D5.11 (RING-type domain-containing protein)
- prx-2 (RING-type E3 ubiquitin transferase (cysteine targeting))
- prx-13 (Peroxisomal membrane protein PEX13)
- prx-5 (TPR_REGION domain-containing protein)
- prx-3 (Peroxisomal biogenesis factor 3)

Category: Peroxisome: biogenesis
